LP-12
Homo sapiens, DGIdb

Targets (4):
- DRD2 (dopamine receptor D2): agonist; GuideToPharmacology
- HTR1A (5-hydroxytryptamine receptor 1A): agonist; GuideToPharmacology
- HTR2A (5-hydroxytryptamine receptor 2A): agonist; GuideToPharmacology
- HTR7 (5-hydroxytryptamine receptor 7): agonist; GuideToPharmacology
